DNA replication initiation
Rattus norvegicus, Reactome, Enrichment Map gene sets

Identifier: 10183683
Note: members projected from human orthologs

Genes (8):
- Pole2 (DNA polymerase epsilon 2, accessory subunit)
- Pole (DNA polymerase epsilon, catalytic subunit)
- Prim1 (DNA primase subunit 1)
- Prim2 (DNA primase subunit 2)
- Pola2 (DNA polymerase alpha 2, accessory subunit)
- Pole4 (DNA polymerase epsilon 4, accessory subunit)
- Pola1 (DNA polymerase alpha 1, catalytic subunit)
- Pole3 (DNA polymerase epsilon 3, accessory subunit)
